hereditary spastic paraplegia 85
Xenopus tropicalis, Alliance of Genome Resources disease annotations

A hereditary spastic paraplegia characterized by onset of motor symptoms (e.g. spasticity and hyperreflexia of the lower limbs) in the first few years of life that has material basis in homozygous or compound heterozygous mutation in the RNF170 gene on chromosome 8p11.21.

Identifier: DOID:0112345
Synonyms: spastic paraplegia 85 autosomal recessive; SPG85
Parent terms: is a autosomal recessive disease; is a hereditary spastic paraplegia
Evidence codes: IEA electronic annotation

Associated genes (1):
- rnf170 (ring finger protein 170): implicated via orthology, IEA based on RNF170 (Hsa)
